Organism: Mus musculus
Source: Mouse Genome Informatics, Mammalian Phenotype annotations of single-gene genotypes

Genes whose perturbation gives this phenotype (33):
- Adipoq (adiponectin, C1Q and collagen domain containing): Adipoq<tm1Ish>/Adipoq<tm1Ish> PMID:23684624
- Ano5 (anoctamin 5): Ano5<em2Huyi>/Ano5<em2Huyi> PMID:34841576
- Calcr (calcitonin receptor): Calcr<tm1Dgal>/Calcr<+> PMID:14970190
- Cebpb (CCAAT/enhancer binding protein beta): Cebpb<tm1.1Acle>/Cebpb<tm1.1Acle> PMID:19440205
- Clec4a2 (C-type lectin domain family 4, member a2): Clec4a2<tm1Yiw>/Clec4a2<tm1Yiw> PMID:18204462
- Cxxc5 (CXXC finger 5): Cxxc5<tm1Kych>/Cxxc5<tm1Kych> PMID:25633194
- Enpp1 (ectonucleotide pyrophosphatase/phosphodiesterase 1): Enpp1<tm1Gdg>/Enpp1<tm1Gdg> PMID:12817751
- Fgf9 (fibroblast growth factor 9): Fgf9<tm1Zgwg>/Fgf9<+> PMID:28169396; Fgf9<tm1Zgwg>/Fgf9<tm1Zgwg> PMID:28169396
- Fgfr3 (fibroblast growth factor receptor 3): Fgfr3<tm1Led>/Fgfr3<tm1Led> PMID:8601314
- Fndc3b (fibronectin type III domain containing 3B): Fndc3b<tm1Maim>/Fndc3b<tm1Maim> PMID:20493170
- Gata1 (GATA binding protein 1): Gata1<tm2Sho>/Gata1<tm2Sho> PMID:12149188; Gata1<tm2Sho>/Gata1<tm2Sho> PMID:15005853; Gata1<tm2Sho>/Y PMID:12149188
- Gfra4 (glial cell line derived neurotrophic factor family receptor alpha 4): Gfra4<tm1Msa>/Gfra4<tm1Msa> PMID:16497798
- Gsk3b (glycogen synthase kinase 3 beta): Gsk3b<tm1Jrw>/Gsk3b<+> PMID:17786208
- Hivep3 (human immunodeficiency virus type I enhancer binding protein 3): Hivep3<tm1Glm>/Hivep3<tm1Glm> PMID:23945236
- Htr1b (5-hydroxytryptamine (serotonin) receptor 1B): Htr1b<tm1Rhn>/Htr1b<tm1Rhn> PMID:19041748; Htr1b<tm1Rhn>/Htr1b<+> PMID:19041748
- Ids (iduronate 2-sulfatase): Ids<tm1Muen>/Y PMID:17876721
- Il6st (interleukin 6 signal transducer): Il6st<tm1Thir>/Il6st<tm1Thir> PMID:16679075
- Lrp4 (low density lipoprotein receptor-related protein 4): Lrp4<tm1.1Pg>/Lrp4<tm1.1Pg> PMID:28477420
- m12137Asr: m12137Asr/m12137Asr<+> PMID:17884746
- Mir185 (microRNA 185): Mir185<em1Smoc>/Mir185<em1Smoc> PMID:30787286
- Mir188 (microRNA 188): Mir188<em1Xhl>/Mir188<em1Xhl> PMID:25751060
- Myf5 (myogenic factor 5): Myf5<tm2(Pdgfa)Sor>/Myf5<tm2(Pdgfa)Sor> PMID:11060232
- Nbr1 (NBR1, autophagy cargo receptor): Nbr1<tm1Whca>/Nbr1<tm1Whca> PMID:20616007
- Nfe2 (nuclear factor, erythroid derived 2): Nfe2<tm1Sho>/Nfe2<tm1Sho> PMID:15005853
- Notch2 (notch 2): Notch2<tm1.1Hhtg>/Notch2<+> PMID:28856714
- Notch3 (notch 3): Notch3<em1Ecan>/Notch3<+> PMID:30042232
- Per2 (period circadian clock 2): Per2<tm1Brd>/Per2<tm1Brd> PMID:20634945
- Rin3 (Ras and Rab interactor 3): Rin3<tm1.1(KOMP)Vlcg>/Rin3<tm1.1(KOMP)Vlcg> PMID:33725152
- Sfrp4 (secreted frizzled-related protein 4): Sfrp4<tm1.1Lex>/Sfrp4<tm1.1Lex> PMID:27355534; Sfrp4<tm1.1Blan>/Sfrp4<tm1.1Blan> PMID:27355534
- Slc10a7 (solute carrier family 10 (sodium/bile acid cotransporter family), member 7): Slc10a7<tm1a(EUCOMM)Hmgu>/Slc10a7<tm1a(EUCOMM)Hmgu> PMID:30082715
- Tmem53 (transmembrane protein 53): Tmem53<em1Ikeg>/Tmem53<em1Ikeg> PMID:33824347
- Tmem64 (transmembrane protein 64): Tmem64<Gt(SYA242)Byg>/Tmem64<Gt(SYA242)Byg> PMID:23395171
- Zfp467 (zinc finger protein 467): Zfp467<tm1.1(KOMP)Vlcg>/Zfp467<tm1.1(KOMP)Vlcg> PMID:33359894

Phenotype: increased bone ossification
increase  in the formation of bone or of a bony substance, or the conversion of fibrous tissue or of cartilage into bone or a bony substance
Identifier: MP:0020039
Parent terms: is a abnormal bone ossification
